Organism: Bos taurus
Source: Gene Ontology annotations
Aspect: biological process
Evidence codes: IBA biological aspect of ancestor; IEA electronic annotation; ISS sequence or structural similarity

Genes annotated directly (2):
- IGF1R (insulin like growth factor 1 receptor): involved in, ISS
- PPEF2 (protein phosphatase with EF-hand domain 2): involved in, IBA; IEA

Genes annotated directly: involved in, IEA (16):
APOE, CAV3, CDK12, DAG1, DUSP1, DUSP6, GBA1, IRAK3, LAX1, PIK3R2, PRKCD, PSMD10, SH2B3, SMPD1, SPRED1, TRIB3

Genes annotated directly: involved in, IBA (12):
- LOC101906366 (phosphatidylethanolamine-binding protein 1-like)
- STYXL2 (serine/threonine/tyrosine interacting like 2)
- DUSP26 (dual specificity phosphatase 26)
- DUSP8 (dual specificity phosphatase 8)
- DUSP4 (dual specificity phosphatase 4)
- DUSP13B (dual specificity phosphatase 13B)
- DUSP29 (dual specificity phosphatase 29)
- DUSP16 (dual specificity phosphatase 16)
- DUSP2 (dual specificity phosphatase 2)
- DUSP5 (dual specificity phosphatase 5)
- PP2D1 (protein phosphatase 2C like domain containing 1)
- PEBP1 (phosphatidylethanolamine binding protein 1)

Further genes annotated to more specific terms (41):
ADIPOQ, AIDA, CYLD, DACT1, DNAJA1, DSG3, DUSP10, DUSP9, EMILIN1, EPHA4, EPHB2, F2RL1, FBLN1, FKTN, FLCN, FOXM1, G3MZX4, GPER1, GPS2, HDAC3, ITGB1BP1, KLHL31, MISO1, MYC, NCOR1,
NHERF1, PPIA, PTPN1, PTPN22, PTPRC, QARS1, RANBP9, SPRED2, SPRED3, SPRY1, SPRY2, SPRY4, STK38, SYNJ2BP, TAOK3, TNIP1

GO term: negative regulation of MAPK cascade
Any process that stops, prevents, or reduces the frequency, rate or extent of signal transduction mediated by the MAPKKK cascade.
Identifier: GO:0043409
Synonyms: down regulation of MAPK cascade; down regulation of MAPKKK cascade; down-regulation of MAPK cascade; down-regulation of MAPKKK cascade; downregulation of MAPK cascade; downregulation of MAPKKK cascade
Parent terms: is a regulation of MAPK cascade; is a negative regulation of intracellular signal transduction
Regulates: negatively regulates MAPK cascade
Child terms with annotated genes: negative regulation of stress-activated MAPK cascade (4); negative regulation of MAP kinase activity (4); negative regulation of JNK cascade (12); negative regulation of ERK1 and ERK2 cascade (26); negative regulation of p38MAPK cascade (5)
